Gene set: proteasome regulatory particle assembly (GO:0070682)
Species: Saccharomyces cerevisiae
Database: YeastEnrichr library GO Biological Process 2018
Set type: genes annotated to a Gene Ontology biological process

Genes (11):
- HSM3 (Hsm3p)
- NAS6 (Nas6p)
- RPT5 (proteasome regulatory particle base subunit RPT5)
- NAS2 (Nas2p)
- RPT6 (proteasome regulatory particle base subunit RPT6)
- RPT1 (proteasome regulatory particle base subunit RPT1)
- TMA17 (Tma17p)
- RPN14 (Rpn14p)
- RPT4 (proteasome regulatory particle base subunit RPT4)
- RPT3 (proteasome regulatory particle base subunit RPT3)
- RPT2 (proteasome regulatory particle base subunit RPT2)
